Organism: Homo sapiens
Source: ChEA3 tissue library, lymphatic
Content: genes co-expressed with the factor in samples of this tissue

Co-expressed genes (300):
MTND6P22, XPO6P1, RGS7, NBPF25P, RP13-395E19.4, AC097721.1, FABP7P1, MFAP1P1, LL22NC03-22A12.9, RPL12P16, PRR36, OR52B3P, CTAGE12P, AC004074.4, FTH1P2, RP3-364H10.1, AC009950.1, LHX2, RP11-566H16.1, FABP5P14, OR8J2, AC009480.4, IGKV2-36, RP11-461G12.2, CCDC34P1,
RP11-471G13.5, RP11-756G12.1, MTND6P4, MTND2P15, RP11-10A2.1, PDCL3P4, CCDC191, AC006466.5, NBPF13P, IGLV3-9, RP11-448K10.1, SEC62, LTO1, OR7E46P, SOX11, HRK, BSPH1, RP11-259G18.2, FAM90A6P, KIAA1210, NEB, VN1R37P, ZNF705B, MTND1P2, TBC1D3I,
MTND1P20, GAPT, SOCS5P1, METTL8, NPM1P28, OR4C2P, RP11-166B2.1, HNRNPA1P25, RPSAP22, THAP12P8, GDF11, BCL9P1, PHF14, TNR, PTMAP1, VN1R64P, NDUFA5P5, DNMT3A, MTATP6P17, GH2, RP13-395E19.2, BTF3P11, COL6A4P2, CLUHP1, OR10A2,
MTCYBP12, RBMY2QP, ZNF397, RP11-454P7.1, AC011998.2, RBMY2OP, TOP1MT, RP11-341G2.3, RP11-696L21.2, DUSP22, RP11-200A13.1, SEC63P2, MTCO1P23, HMGN1P37, MTATP6P1, RP11-1058G23.1, AC007563.4, NPIPB3, RPL39P5, PLEKHG4B, OR10D4P, RP11-443B9.1, AC009500.2, RP11-648M2.1, TAF15,
OR6C66P, RPEP1, HNRNPA1L3, RP11-498M14.1, IL24, NPM1P25, TRIM60P18, CDX4, GEMIN8P3, HAUS1P1, RPL23AP12, PNPT1P2, ERICH1, ARF4P4, NAGK, RPL7P1, CHD7, ZSCAN30, OR51V1, RP3-347M6.1, HSFY4P, FAM133B, RP11-305B6.1, RP4-552O12.1, RP11-33E15.1,
RP11-552J9.9, ITM2C, SNX29P1, RP3-477M7.5, TUBB2B, AC007568.1, OR56B1, HNRNPH1P1, RP11-1029F8.1, RBMY2NP, RP11-550A18.1, HNRNPA1P28, RP11-325P15.1, B3GALNT2P1, P2RY14, ICE2P1, POU3F4, EIF5B, HNRNPH3, GOLGA6L10, OR5H5P, SAP30BP, OR2AO1P, UPF3A, CHORDC2P,
RP11-51F16.8, H2AB2, ANXA6, SNRNP35, TTF1, RP11-167P22.5, GNRHR2P1, UIMC1, RP11-46B11.2, ARAFP1, PRKCB, GEMIN2P2, RP11-324F21.1, RP11-876N24.1, KLHDC8A, RP11-134F2.8, MTND1P9, ATRX, LUC7L3, KRT8P45, RP11-567O18.1, FAM177B, PPIG, UPF3B, TCEANC2,
FAM197Y7, GRIK3, MPHOSPH8, DYNLL2, NHP2P1, RP11-134L4.2, UPF2, EDDM3A, ANP32A, RP1-276J11.2, OR5J1P, ERMN, ARID4A, ARL4AP2, TRIM74, RPL21P129, AC006326.3, RP11-471L13.3, RP11-669B18.1, PCMTD1P7, RP11-310H4.6, LRRC37A2, OR51A3P, HMGN1P16, TRIM34,
MTND4P26, NPM1P27, FTO, OR7E85P, AC064853.3, RPL7P43, DBIL5P2, NMNAT1P3, OCM2, ADTRP, SNRPCP17, CH17-118O6.4, MTND1P22, RP3-466I7.1, HSPE1P1, MAJIN, MFHAS1, PKNOX2, RP11-318A15.7, TRIM75, CWF19L2, HNRNPA1P13, NXPH4, AC068134.10, RP11-113C12.8,
TUNAR, DRC11L, MTND5P21, MRPS35P3, AGPAT5P1, ABCD1P4, STMN1P2, MYO1E, C5orf63, RPL23AP62, AC007390.4, RP11-111F16.2, RP11-206P5.1, MEP1AP4, DYNC2I1, CCDC112, PDE4DIPP1, RP11-459D20.1, PHEX, SART1, GM2A, RPL13AP, SLTM, SLC2A11, PPBPP2,
AP3B1, NSUN2, CACYBPP2, DTNBP1, ZNF853, PTPRJ, ELL2P2, CXXC4, TMSB10, DHFR2, RP11-402G3.6, RP11-379K17.5, RP11-475I24.1, AC016739.2, ERP29P1, RP11-810D13.1, BOD1L1, EXOSC3P2, ZNF395, HNRNPA2B1, DRC5, MTCO2P15, HNRNPDL, PDCD4, RPL7P4,
IL23A, YES1P1, LOC102724594, EIF4HP1, TTC19, DDX46, SMARCE1, AMYP1, GSDMB, SUB1P4, MS4A14, ZNF135, CCDC12, HNRNPA1P67, METTL14, MRPS5, C1orf35, KRT8P26, ARHGAP30, BRS3, SP140L, VN1R38P, AC092578.1, SDHAP3, KYNUP2

Transcription factor: RHOXF2 (Rhox homeobox family member 2)
